EAF2 (Homo sapiens): relations recorded in MSigDB transcription factor motif sets

EAF2 has its expression controlled by FOXO4; POU2F1; POU3F2; SP1.